GO term: Ragulator complex
Species: Gallus gallus
Database: Gene Ontology annotations
Description: A vacuolar membrane-anchored guanine nucleotide exchange factor (GEF) complex for the Rag GTPases (Gtr1-Gtr2 GTPase complex GO:1990131) in TORC1 signaling pathway. In human, Ragulator is comprised of the membrane anchor subunit LAMTOR1 (Meh1p in S. cerevisiae, Lam1 in S. pombe), a GEF subunit LAMTOR2 ( Slm4 in S. cerevisiae , Lam2 in S. pombe ) , LAMTOR3 (no S. cerevisiae ortholog identified, Lam3 in S. pombe) , LAMTOR4 (no S. cerevisiae ortholog identified, Lam4 in S. pombe), and LAMTOR5 (no S. cerevisiae or S. pombe ortholog identified).
Identifier: GO:0071986
Synonyms: MAPKSP1/ROBLD3/C11orf59 complex; Rag GEF
Parent terms: is a guanyl-nucleotide exchange factor complex; is a membrane protein complex; part of vacuolar membrane
Aspect: cellular component
Evidence codes: IBA biological aspect of ancestor; IEA electronic annotation; ISS sequence or structural similarity

Genes annotated directly (3):
- LAMTOR1 (late endosomal/lysosomal adaptor, MAPK and MTOR activator 1): part of, IEA; IBA
- LAMTOR3 (late endosomal/lysosomal adaptor, MAPK and MTOR activator 3): part of, IBA; IEA; ISS
- LAMTOR5 (late endosomal/lysosomal adaptor, MAPK and MTOR activator 5): part of, IEA
